Organism: Homo sapiens
Source: miEAA, TransmiR Transcription factors precursor

microRNAs (1):
hsa-mir-215

microRNA set: CDX1
